GO term: protein heterodimerization activity
Species: Saccharomyces cerevisiae S288C
Database: Gene Ontology annotations
Description: Binding to a nonidentical protein to form a heterodimer.
Identifier: GO:0046982
Parent terms: is a protein dimerization activity
Aspect: molecular function
Evidence codes: IDA direct assay; IEA electronic annotation; IMP mutant phenotype; IPI physical interaction

Genes annotated directly (8):
- DCS1 (5'-(N(7)-methyl 5'-triphosphoguanosine)-(mRNA) diphosphatase): enables, IDA PMID:15240832; IDA PMID:16963086; IEA
- VPS27 (ESCRT-0 subunit protein VPS27): enables, IMP PMID:17543868
- TAF1 (histone acetyltransferase): enables, IPI with TAF7 PMID:24927529
- DCS2 (5'-(N(7)-methyl 5'-triphosphoguanosine)-(mRNA) diphosphatase): enables, IDA PMID:15240832; IDA PMID:16963086; IEA
- HSE1 (ESCRT-0 subunit protein HSE1): enables, IMP PMID:17543868
- TAF7 (TATA-binding protein-associated factor TAF7): enables, IPI with TAF1 PMID:24927529
- RNR2 (ribonucleotide-diphosphate reductase subunit RNR2): enables, IDA PMID:11526233
- RNR4 (ribonucleotide-diphosphate reductase subunit RNR4): enables, IDA PMID:11526233

Genes annotated directly: enables, IEA (28):
TAF13, TAF12, HTZ1, HTA2, TAF11, HTB2, HTB1, HAP5, HHT1, DLS1, HHT2, HTA1, SPT7, TAF3, HHF2, MHF1, SPT3, CSE4, MHF2, TAF6, HAP3, DPB4, DPB3, BUR6, TAF9,
HHF1, NCB2, TRM112
